sequence-specific double-stranded DNA binding
Saccharomyces cerevisiae S288C, Gene Ontology annotations

Binding to double-stranded DNA of a specific nucleotide composition, e.g. GC-rich DNA binding, or with a specific sequence motif or type of DNA, e.g. promotor binding or rDNA binding.

Identifier: GO:1990837
Synonyms: sequence-specific dsDNA binding
Parent terms: is a double-stranded DNA binding; is a sequence-specific DNA binding
Child terms with annotated genes: rDNA binding (18); transcription cis-regulatory region binding (181); DNA replication origin binding (39); centromeric DNA binding (14); replication fork barrier binding (1); sequence-specific DNA binding, bending (2); tDNA binding (1)
Aspect: molecular function
Evidence codes: IDA direct assay; IPI physical interaction

Complexes and other annotated entities (6):
- CCAAT-binding factor complex: enables, IPI PMID:16278450
- HDA1 histone deacetylase complex: enables, IPI PMID:19573535
- Mating-type MATalpha1-MCM1 complex: enables, IPI PMID:15118075
- Mating-type MATalpha2-MATa1 complex: enables, IPI PMID:7569974
- Mating-type MATalpha2-MCM1 complex: enables, IPI PMID:9490409
- MOT1-TBP transcription regulation complex: enables, IDA PMID:27255709

Further genes annotated to more specific terms (235):
ABF1, ACA1, ACE2, ADE12, ADF1, ADK1, ADR1, AFT1, AFT2, ARG80, ARR1, ASH1, AZF1, BAS1, BDF1, BDF2, BDP1, BMH1, BMH2, BRE1, BRE2, BRF1, BUR6, CAD1, CAM1,
CAT8, CBF1, CBF2, CDC45, CDC5, CDC53, CDC6, CEP3, CHD1, CIN5, CLF1, CNN1, COM2, CRZ1, CSE4, CSM2, CST6, CUP2, CUP9, CYC8, DAL80, DBF4, DIA2, DST1, ECM22,
ERT1, EUC1, FAP1, FHL1, FKH1, FKH2, FLO8, FOB1, FPT1, FZF1, GAL4, GAT1, GAT2, GCN4, GCR1, GIS1, GLN3, GSM1, GZF3, HAA1, HAP1, HAP2, HAP3, HAP5, HCM1,
HMLALPHA2, HMRA2, HMS1, HMS2, HOT1, HSF1, HSP60, HTZ1, INO2, INO4, ISW1, ISW2, IXR1, LAP3, LEU3, LYS14, MAC1, MATALPHA2, MBP1, MCM1, MCM10, MCM2, MCM3, MCM4, MCM5,
MCM6, MCM7, MED4, MED8, MET28, MET31, MET32, MET4, MGA1, MIF2, MIG1, MIG2, MIG3, MLH3, MOT3, MSN1, MSN2, MSN4, NCB2, NET1, NRG1, NRG2, NSI1, OAF1, ORC1,
ORC2, ORC3, ORC4, ORC5, ORC6, PAH1, PDC2, PDR3, PDR8, PGD1, PHO2, PIF1, PIP2, POG1, POL1, POL5, PUL4, PUT3, PZF1, RAD53, RAP1, RDS2, REB1, RFX1, RGM1,
RGT1, RIF1, RLM1, RME1, ROX1, RPN4, RPO41, RRM3, RRN10, RRN11, RRN3, RRN5, RRN6, RRN7, RSF2, RTG3, SDD4, SEF1, SEN1, SFL1, SIF2, SIP4, SIR2, SIR3, SKN7,
SKO1, SKP1, SLD2, SMP1, SNF2, SNF6, SPT15, SPT4, SRB4, SRB5, SRL3, SSN8, STB3, STP1, STP2, SUM1, SWI1, SWI4, SWI5, SWI6, TAF2, TAH11, TBF1, TDA9, TEC1,
TFC1, TFC3, TFC4, TFC6, TFC7, TFC8, THI2, TOA1, TOA2, TOD6, TOF2, TOS8, TRI1, TYE7, UAF30, UGA3, UME6, UPC2, USV1, VHR1, WHI5, WIP1, XBP1, YAP1, YAP3,
YAP5, YAP6, YAP7, YAR1, YGR067C, YHP1, YOX1, YRR1, ZAP1, ZNF1
